Organism: Homo sapiens
Source: Enrichr library lncHUB lncRNA Co-Expression
Set type: genes whose expression correlates most with the named gene across public RNA-seq samples
Resource: https://amp.pharm.mssm.edu/lnchub/

Genes (100):
AKIP1, ALKBH5, ANKRD13C-DT, ATP6V1D, B3GNT9, B9D1, BAD, BCL7B, BLOC1S1, C11orf68, C1orf122, CAVIN3, CCDC107, CHLSN, CMC4, COPRS, COPZ2, CPLANE2, CPQ, CZIB, DEXI, DGCR6L, DNAJC30, EFEMP2, EIF4EBP3,
ELAC1, FAM3A, FBLN7, FBXL9P, FIS1, FKBP2, FMC1, GPR137, HCFC1R1, HOXC6, HRCT1, HS1BP3, IFTAP, IMMP2L, JMJD8, JUN, KCTD10, LRRC17, LURAP1, LYRM9, MANBAL, MAP3K7CL, MAPK7, MARCHF2, MED9,
MICOS13, MIEF2, MOB2, MRPL40, MSRB2, MTCP1, MTFR1L, MUL1, MXRA7, MYO1H, NDUFAF3, NDUFB2, NT5M, OR4F17, OR4F4, OR4F5, PEF1, PFN4, PIGV, PRADC1, RDH5, SLC39A13, SMPD1, SNTA1, ST3GAL3,
STOML1, STUB1, STX8, SURF1, SWI5, TAF10, TCTA, TEX264, TMEM11, TMEM115, TMEM222, TMEM42, TRAPPC3, TSR3, TUSC1, UBE3B, UBXN6, UCK1, UFSP2, UROD, VEGFB, VKORC1, WASHC3, ZDHHC4, ZMAT5

Gene list: LINC02777
